Organism: Homo sapiens
Source: ChEA3, Enrichr query co-occurrence library
Content: the 300 genes that most often appear with the factor in gene lists submitted for enrichment analysis

Co-occurring genes (293):
PAX6 CACNA1A INSM1 EGR1 NEUROG2 SLC6A2 ONECUT2 FOXB1 NEUROD1 PAX3 BARHL2 GBX2 ASCL1 EVX1 UNCX LHX5 NR2F2 OLIG3 PITX2 PAX7 POU3F2 NCOA3 DLEC1 SOX1 NRN1
SOX17 OTX2 FOXC2 TFAP2A POU3F3 ONECUT1 NEUROD4 EBF2 CACNA1E FEZF2 EN2 GATA3 ISL1 NR2E1 EBF1 NPPC CXCR4 MSX1 POU4F1 OLIG2 SALL1 OSER1 OTX1 LMX1B FOS
LHFPL3 LHX1 MEIS1 SIX1 LHX2 LPAR1 EBF3 SOX11 NHLH1 ZIC1 AURKB FZD9 SOX3 NR4A2 DDR2 BHLHE40 BHLHE22 PCDH8 CDKN1A PDGFRA CRABP1 NEFM HHAT SOX2 HOOK2
EGR2 COL2A1 CXCL10 NEUROD2 GATA2 MSX2 RFX4 SOX9 DLL1 CDX2 TFAP2C BMP7 MECOM DLX5 EMX1 MYCN PHOX2B MRTFA DLK1 EGR3 FOXA2 FOXD3 IRX3 FOXA1 EMX2
LMX1A LBX1 TBX3 EOMES MEIS2 NHLH2 FOXG1 PTP4A3 DBX1 SCRT2 HOXD11 HAND1 PITX1 ALX4 CHD6 NR5A1 IGF2 FGFR1 CELSR1 CDK5R2 NEUROG3 MAFB SIX3 NPAS3 SFRP1
WNT7B EN1 PRDM16 JUN OSR2 HES5 GSX1 LHX9 MYOD1 DIO3 ATF3 LOXL2 PHOX2A ZIC4 BARHL1 KLF4 HOXB2 PRPH SIX2 PLPPR3 ID3 TLX3 CELF4 PRDM13 GATA4
PAX2 TFAP2B NGFR LHX4 BARX1 POLR2D LHX8 ERBB4 BHLHE23 NR2F1 BMP4 PRRX1 TINAGL1 NFIX ESRRG IRX5 TBX2 NEFL SALL3 SNAI1 NCAM1 IRX1 DLX2 FGFR2 FGF18
SP8 WNT5A LEF1 MOCOS ALDH1A2 CXCL14 TBR1 RELN FOXN4 FZD10 NTRK2 LMO2 CDKN1C ZFHX3 DMRT3 CDH22 LHX3 GADD45G INHBB PAX1 HOXD10 SHOX2 CCN1 PAX5 DMRTA2
DLX3 LGALSL PKMYT1 NTN1 HOXC4 PROX1 PXDN MNX1 CYP26B1 HOXA5 WNT3A ID4 DLX1 SFRP2 LIN28A POU3F1 FGF3 NRG1 GLI2 CCND2 ASCL2 DKK1 IFIT2 INA PRDM8
GSC NTF3 IGFBP3 ID2 WNT1 SOCS3 GPRIN1 BDNF TBX15 SOX21 PRKRA NFIA RSPO1 FOXD1 VAX1 GAD1 THBS1 RUNX1T1 PPARG OTP TLX1 GAD2 ZBTB16 HOXB3 BCL11B
LAMA1 CRMP1 NPTX2 PRMT8 DPYSL2 FOXQ1 TGFBI NR5A2 DPP6 WNT7A CBLN1 SRCIN1 HOXB9 MDGA1 BCAN ST8SIA2 CCND1 HMGA2 SCRT1 PRDM12 ANK1 IRX4 RARB SNAI2 GATA6
ECEL1 MAB21L2 GRIK3 HOXA2 ACTA1 MAPT KLRG1 IGFBP2 SHH GDNF RASD1 ID1 DLX6 SOX14 SDK2 FGFR3 SOX6 SIM1

Transcription factor: NEUROG1 (neurogenin 1)
